Relations of Homo sapiens BICDL2 in curated interaction databases, through Pathway Commons

BICDL2 interacts with API5 (IntAct/BioGRID) [PMID 32296183]; CARD9 (BioGRID) [PMID 33961781]; CDK17 (IntAct/BioGRID) [PMID 32296183]; CFTR (IntAct) [PMID 35156780]; KLC3 (IntAct/BioGRID) [PMID 25416956, 31515488, 32296183]; PKP1 (IntAct/BioGRID) [PMID 32296183]; RPL9 (IntAct/BioGRID) [PMID 32296183]; RPL9P7 (IntAct/BioGRID) [PMID 32296183]; RPL9P8 (IntAct/BioGRID) [PMID 32296183]; SYNC (BioGRID) [PMID 33961781]; TSGA10IP (IntAct/BioGRID) [PMID 32296183]; UBC (BioGRID) [PMID 16196087].